MP_ABNORMAL_NASAL_PIT_MORPHOLOGY
Mus musculus, MSigDB 2026.2.Mm, Mammalian Phenotype Ontology

any structural anomaly of one or both of a pair of depressions formed in the developing face that give rise to the rostral portion of the nasal meatus; the nasal pits indent the fronto-nasal process and divide it into a medial and two lateral nasal processes

Exact source: MP:0006306

Members (9):
- Esrp1 (epithelial splicing regulatory protein 1)
- Dlx5 (distal-less homeobox 5)
- Wdr11 (WD repeat domain 11)
- Shh (sonic hedgehog signaling molecule)
- Hesx1 (homeobox gene expressed in ES cells)
- Chd7 (chromodomain helicase DNA binding protein 7)
- Tfap2a (transcription factor AP-2, alpha)
- Pax6 (paired box 6)
- Tcof1 (treacle ribosome biogenesis factor 1)
